Relations of Homo sapiens MAGED2 in MSigDB transcription factor motif sets, through Pathway Commons

MAGED2 has its expression controlled by AHR; ATF1; CEBPA; CEBPB; EBF2; ELK1; FOXL1; GABPA; GABPB2; GATA1; LEF1; MAZ; MTF1; NRF1; OR5I1; PAX4; POU3F2; SMAD1; SP1; SP3; SPZ1.